mitotic intra-S DNA damage checkpoint signaling
Arabidopsis thaliana, Gene Ontology annotations

A mitotic cell cycle checkpoint that slows DNA synthesis in response to DNA damage by the prevention of new origin firing and the stabilization of slow replication fork progression.

Identifier: GO:0031573
Synonyms: intra-S DNA damage checkpoint; mitotic intra-S DNA damage checkpoint; signal transduction involved in intra-S DNA damage checkpoint
Parent terms: is a mitotic DNA damage checkpoint signaling
Aspect: biological process
Evidence codes: IBA biological aspect of ancestor

Genes annotated directly: involved in, IBA (8):
AT1G77620, AT4G14970, AT5G39770, ATRAD17, EME1A, EME1B, MUS81, RAD9
